# STAT4 (signal transducer and activator of transcription 4)

Organism: Homo sapiens
Source: ChEA3 tissue library, upper GI
Content: genes co-expressed with the factor in samples of this tissue

Co-expressed genes (300):
FUT4, GLUD1P6, DUSP19, RPL23AP87, RP11-419C5.2, OR2A9P, ADAD2, AC098826.5, ZNF839, PFN1P3, FGF11, IL9R, PA2G4P4, RPL23AP51, OR8T1P, TEX12, AF001550.9, KIZ, SIGLEC17P, SCAMP1, RPL23AP1, ZNF705EP, RP11-382B18.5, NRIP3, OR2C3,
RP11-551L14.8, GOLGA8M, ANKRD18CP, RP11-757C15.4, MYH7, RP11-55J15.2, ST3GAL1P1, AC004381.8, OOSP1, C5orf67, AC114737.3, GCSHP3, RP11-495P10.10, PFN1P10, RP11-65N13.6, CTD-2547E10.6, IGHGP, KRTAP5-2, SAA2-SAA4, DDIT4L, RP11-403P17.5, TPBGL, HHATL, TRGV2, PDZK1P1,
AC007228.8, CSPG4P13, CYP4F25P, RP11-885B4.2, LILRA3, SPDYE18, RP11-403I13.9, SFTA3, RP11-119D9.4, MT1DP, NUP210P3, OR5BK1P, PKD1L3, ACOT6, PGBD4P3, LA16C-306E5.2, RP11-100G15.12, CYP4A26P, IFITM4P, RP11-84A14.6, CTD-2285G11.1, ANKRD20A17P, RBBP4P2, RP11-274B21.13, RP11-141C7.5,
RP11-369J21.13, AC010547.9, RP11-1036E20.7, BMS1P3, SIGLEC22P, AC096579.13, RP11-1221G12.2, AC007272.3, AP005242.1, RBMY2BP, OR7E28P, PPP1R2P1, DPPA2P4, ANTXRLP1, AQP2, SAA4, RP11-303G3.6, GPR79P, AGAP13P, RP11-69H7.2, AC010642.2, CLDN34, GS1-259H13.13, AL450992.6, AC027682.1,
MED28P7, TRBV27, IGKJ1, RPL23AP25, IGKJ2, OR1H1P, RBMY2CP, RBMY2DP, NBPF5P, NRN1L, WHR1B, UMOD, RP11-23J9.6, XXBAC-BPG32J3.20, TRGV1, TSSK2, RP11-322E11.6, HPD, RP13-210D15.9, MYBPC1, CH17-478G19.2, TUBA3E, BMS1P7, RP11-132M7.2, KRT8P47,
KRT18P7, PCBP2P1, RP11-58C22.1, PRSS51, UBE2L4, RP3-511B24.5, IGKV1D-33, AC003958.1, KRT41P, HNRNPA1P7, RP11-15B24.3, XXBAC-BPG181B23.6, RP11-73B2.6, RP11-392E22.5, RNY4P13, RP11-236F9.2, TRIM17, AC131097.4, AC144568.4, DRC11L, DEFB109B, DUXAP8, TTN, RNF2P1, TSSK1B,
SNX18P26, SPTLC1P1, UOX, AC018804.6, GRIFIN, RP11-157L3.6, BMS1P21, RP11-702H23.2, AP002884.2, LDC1P, TUBA3D, ANTXRL, PARP4P3, RP11-231I13.2, RP11-690I21.3, NUS1P2, CATSPERZ, UBE2L2, RP11-23J9.7, NBPF7P, RP11-404P21.9, RP11-96A1.4, RP11-193F5.4, RP11-645C24.4, ADAM21,
IMPA1P1, TMSB4XP6, RP11-262H14.11, IGKJ4, TRGV4, NLRP3P1, HCG22, IGKV3OR2-268, BP-2171C21.2, OR52V1P, CTC-250P20.2, SERTM2, RP11-403I13.4, OR6E1P, RP11-605P22.1, CDRT15P1, SAA1, RPL23AP64, MRPS6P2, FRG2KP, ILK, REG3G, FAM25BP, KRT18P60, RP5-1173I20.1,
AC073464.7, OR5BT1P, GAPDHS, LRRC37A15P, RPL29P23, KRT37, FAM91A3P, SIGLEC6, TRGV3, CTD-2313N18.7, ORM1, AC007389.1, RP1-172N19.1, BPIFB9P, FAM238A, EIF4BP2, RP11-192N10.2, SAA2, RP11-119F19.4, C3orf85, MT1CP, RP11-343C2.9, CTD-2575K13.6, TRGV5, SPATA20P1,
RP3-465N24.5, RP11-848G14.2, PRSS44P, BMS1P2, RP11-402G3.5, KCNK4, CDRT15, OR6F1, RNASE2, CACNA1S, RP11-346J10.2, IGHE, RP11-119J18.1, RAB40AL, FAM90A12, UBE2Q2P11, KRT8P46, RP11-12A20.11, ZBTB32, SYT14P1, MAGEB17, RP11-50E11.2, CALML3, RBMY2AP, SLC25A24P1,
RP11-723O4.3, AKR1C8, RP11-81A22.5, ZP3RP, CYP2G1P, CPO, RP11-402G3.3, TBC1D3B, OR5BA1P, ATAD2B, AC055876.1, RP11-27I1.4, MAL2, AC093724.2, HMGN2P27, RP13-228J13.10, RP11-403F21.4, RP11-346M5.1, RP11-508N22.9, TP53TG3D, ENPP7P3, FAM187B2P, CEACAM20, CD101, CYP27B1,
MYOT, OR10AB1P, SRD5A2, HSFY2, XX-FW81066F1.2, OR52H2P, IFNWP19, RP11-506K19.1, RP1-172H20.4, VWFP1, XIRP1, LDHAL6B, RP11-474N8.9, RP13-210D15.4, DPYS, RP11-613H2.1, ENPP7P4, HSD3BP5, RP11-440I14.4, FDPSP7, HMGN2P35, CTD-2007N20.1, UHRF2P1, MVB12A, AC012501.3
